Organism: Homo sapiens
Source: miEAA, NPInter mature

microRNAs (9):
hsa-miR-485-3p, hsa-miR-6884-5p, hsa-miR-6504-3p, hsa-miR-330-3p, hsa-miR-138-2-3p, hsa-miR-760, hsa-miR-149-3p, hsa-miR-3064-3p, hsa-miR-182-3p

microRNA set: CTC-273B12.5
